Organism: Mus musculus
Source: Mouse Genome Informatics, Mammalian Phenotype annotations of single-gene genotypes

Genes whose perturbation gives this phenotype (3):
- Trp53 (transformation related protein 53): Trp53<tm1.1Tldo>/Trp53<tm1.1Tldo> PMID:23770245
- Foxn1 (forkhead box N1): Foxn1<nu>/Foxn1<nu> PMID:15610506
- Trp63 (transformation related protein 63): Trp63<tm3Aam>/Trp63<+> PMID:23775923

Phenotype: nail dystrophy
the presence of misshapen or partially destroyed nail plates, fequently with keratin often accumulating between the dystrophic nail plate and nail bed; often due to trauma or infection
Identifier: MP:0012400
Parent terms: is a abnormal nail morphology
